Set: FOSL1
Species: Homo sapiens
Database: Harmonizome dataset MSigDB Cancer Gene Co-expression Modules
Description: FOS-like antigen 1. The Fos gene family consists of 4 members: FOS, FOSB, FOSL1, and FOSL2. These genes encode leucine zipper proteins that can dimerize with proteins of the JUN family, thereby forming the transcription factor complex AP-1. As such, the FOS proteins have been implicated as regulators of cell proliferation, differentiation, and transformation. Several transcript variants encoding different isoforms have been found for this gene. [provided by RefSeq, Jul 2014] (NCBI Entrez Gene Database, 8061)
Link: http://www.broadinstitute.org/gsea/msigdb/cards/MORF_FOSL1
Set type: co-expressed gene
Association: gene-gene associations by co-expression of genes across collections of microarray samples
Measurement: gene expression by microarray or RNA-seq

Genes (408):
ABCB1, ABCB10, ABCB9, ABCC8, ABO, ACACB, ACKR1, ACO1, ADAM20, ADAMTSL3, ADCY3, ADCYAP1, ADRA1A, AFF2, AGPS, AKAP3, AMFR, AMMECR1, AOC4P, APOBEC1, AQP5, AQP7, ARFGEF2, ARL3, ASB4,
ATF2, ATP2B2, ATP4B, ATP6V0A2, ATP6V1B1, ATP8A2, ATP8B1, ATRX, ATXN3, B4GALT6, BARX2, BCL2, BCL2L11, BMP10, BNIP1, BRCA1, BRD1, BRD4, BTD, C1orf216, CACNB1, CADM4, CALN1, CAMK2G, CAMK4,
CBARP, CBLN1, CCL16, CCR3, CD3E, CD6, CD8A, CDC42BPA, CDC73, CDH4, CDYL, CEACAM4, CELA2B, CEP162, CFH, CHRNB4, CHST7, CLOCK, CLPX, CMA1, CMKLR2, CNKSR1, CNTN6, COL19A1, COL8A1,
COLGALT2, COLQ, COQ7, COX6A2, CPB2, CPEB3, CPZ, CRHR1, CTRL, CTSB, CXCL5, CXCR3, CYP11A1, CYP2C19, CYP2D6, CYP2E1, CYP4F2, DAPK2, DDI2, DEPDC5, DGCR5, DKFZP434C153, DKK4, DMPK, DNAJC16,
DOCK1, DPT, DRC3, DTNA, ECE1, EDIL3, ELAVL2, ELL2, EN2, EPHB2, ERC1, ERCC4, ESR1, EXOC4, EXTL3, F2RL1, F2RL3, FAM153B, FAS, FGF18, FIG4, FLJ16124, FLT1, FNTB, FOSL1,
FOXD1, FPR2, FRY, FRYL, FSHR, FUT6, FXYD2, FZD5, GABRA1, GABRB2, GCA, GCM1, GHRHR, GJB5, GLE1, GMPR, GNG4, GNPAT, GPATCH8, GPR15, GPR171, GPR18, GPR19, GRIK1, GRIK5,
GRIP2, GTSE1, H3C6, HAAO, HABP4, HCRT, HCRTR2, HIC2, HNF1A, HOXC11, HOXD4, HSD3B2, HTR1B, HTR1E, HTR3A, HTR4, HTR7, IFNA1, IFNW1, IFT27, IGF2, IGKV7-3, IL11RA, IL13, IL13RA1,
IL16, IL4, IL7, INPP5E, INSIG2, IPO9, IQCK, ITGBL1, ITIH3, ITIH4, ITPKB, IVL, JADE3, JAG1, JRK, JRKL, KANK2, KANK3, KAZN, KCNA5, KIAA0586, KLHL18, KLRC4, KNG1, KRR1,
KRT2, KRT33A, KRT34, KRT86, LCOR, LECT2, LGI1, LILRA1, LILRA4, LMO1, LORICRIN, LPGAT1, LRP6, LTBP4, LY9, MAGEA8, MAGEA9, MAGI1, MAP2, MAP2K7, MASP2, MC2R, MC5R, MDM2, MFN1,
MGA, MINDY2, MLLT10, MLN, MON2, MPZL1, MSH3, MSL3, MSX1, MT4, MYH2, MYL3, MYO9B, MYOZ3, MYT1, NCKIPSD, NEB, NF1, NFAT5, NFX1, NHEJ1, NOS2, NOTCH4, NPAS2, NPFF,
NR0B2, NR1I2, NR2C1, NR2F1, NR3C2, NRP2, NRTN, NRXN1, NTNG2, NXPE3, OPLAH, OPRL1, OR2B6, OSBP, P2RY10, PART1, PARVB, PAX6, PAX7, PAX9, PAXIP1, PCM1, PDE4A, PDE4D, PDE6A,
PDPN, PGM3, PHF10, PHLDB1, PHOX2B, PIAS2, PIGR, PIK3C2A, PIK3CB, PLEKHB1, PLPPR4, PLXNA3, POFUT2, POLR1HASP, POLR2K, POP4, POU3F4, POU6F1, POU6F2, PPM1E, PPP1R12B, PPP1R1A, PPP1R3D, PPP2R5B, PRIM2,
PRKCA, PSD, PSG1, PSMF1, PTEN, PTPRB, PTPRS, PVR, RAD51D, RB1CC1, RBMXL1, RFC5, RNF24, RORB, RPS6KA5, RREB1, RUNX1, RUNX2, RXRG, RYR3, S100A5, SCAMP1, SCAPER, SCN7A, SERPINA4,
SEZ6L, SFRP4, SGCD, SGPL1, SIM2, SIX6, SLC13A2, SLC15A1, SLC16A5, SLC17A3, SLC17A7, SLC18A1, SLC22A6, SLC24A1, SLC2A1, SLC30A3, SLC33A1, SLC46A3, SLC4A3, SLC4A8, SLC6A11, SLC6A2, SMG1, SMYD5, SOCS6,
SPA17, SPAG11B, SPRR2C, SRPK3, STAC, STARD5, STK17A, SULT2B1, SULT4A1, SUPT3H, SYNJ2, SYT5, TACC2, TAF12, TANC2, TBC1D22A, TBX19, TBX5, TBXT, TENM4, TFDP2, TGFBR1, TIE1, TMEM11, TMEM26,
TNFRSF25, TNIK, TNK1, TRIM24, TRIO, TSSK2, TTI1, UBE4B, ULK2, UPK1A, USP20, USP46, UTRN, VKORC1, VPS35L, WBP4, WNT2B, ZBTB14, ZBTB22, ZBTB40, ZNF132, ZNF133, ZNF134, ZNF157, ZNF200,
ZNF202, ZNF266, ZNF33B, ZNF500, ZNF592, ZNF710, ZP2, ZSCAN26
